Set: map2k2
Organism: Homo sapiens
Source: Harmonizome dataset GeneRIF Biological Term Annotations
Set type: biological term
Association: gene-biological term associations from literature-supported statements describing functions of genes
Measurement: association by literature curation
mitogen-activated protein kinase kinase 2. The protein encoded by this gene is a dual specificity protein kinase that belongs to the MAP kinase kinase family. This kinase is known to play a critical role in mitogen growth factor signal transduction. It phosphorylates and thus activates MAPK1/ERK2 and MAPK2/ERK3. The activation of this kinase itself is dependent on the Ser/Thr phosphorylation by MAP kinase kinase kinases. Mutations in this gene cause cardiofaciocutaneous syndrome (CFC syndrome), a disease characterized by heart defects, mental retardation, and distinctive facial features similar to those found in Noonan syndrome. The inhibition or degradation of this kinase is also found to be involved in the pathogenesis of Yersinia and anthrax. A pseudogene, which is located on chromosome 7, has been identified for this gene. [provided by RefSeq, Jul 2008] (NCBI Entrez Gene Database, 5605)

Genes (3):
- MAP2K2 (mitogen-activated protein kinase kinase 2)
- MAP2K1 (mitogen-activated protein kinase kinase 1)
- PCBP1 (poly(rC) binding protein 1)
